Organism: Homo sapiens
Source: Enrichr library DisGeNET
Set type: genes associated with a disease
Resource: https://www.disgenet.org

Genes (16):
- A1CF (APOBEC1 complementation factor)
- AARS1 (alanyl-tRNA synthetase 1)
- AARS2 (alanyl-tRNA synthetase 2, mitochondrial)
- ASIP (agouti signaling protein)
- ASPA (aspartoacylase)
- ASPM (assembly factor for spindle microtubules)
- ATG5 (autophagy related 5)
- C3 (complement C3)
- COA5 (cytochrome c oxidase assembly factor 5)
- MRPL3 (mitochondrial ribosomal protein L3)
- MT-ATP6 (mitochondrially encoded ATP synthase 6)
- MT-TI (mitochondrially encoded tRNA isoleucine)
- OPA1 (OPA1 mitochondrial dynamin like GTPase)
- ROPN1L (rhophilin associated tail protein 1 like)
- ROS1 (ROS proto-oncogene 1, receptor tyrosine kinase)
- TFAM (transcription factor A, mitochondrial)

Set: Mitochondrial cardiomyopathy
